Gene set: Oropharyngeal Neoplasms
Species: Homo sapiens
Database: Enrichr library PhenGenI Association 2021
Set type: genes mapped to variants associated with a trait
Resource: https://www.ncbi.nlm.nih.gov/gap/phegeni

Genes (24):
- RPS29P10 (ribosomal protein S29 pseudogene 10)
- JAK2 (Janus kinase 2)
- HLA-DQB1 (major histocompatibility complex, class II, DQ beta 1)
- HNRNPA1P41 (heterogeneous nuclear ribonucleoprotein A1 pseudogene 41)
- RPS24P7 (ribosomal protein S24 pseudogene 7)
- MAFTRR (MAF transcriptional regulator RNA)
- ABTB3 (ankyrin repeat and BTB domain containing 3)
- GALNT14 (polypeptide N-acetylgalactosaminyltransferase 14)
- PLCL1 (phospholipase C like 1 (inactive))
- OR52N3P (olfactory receptor family 52 subfamily N member 3 pseudogene)
- ATG12P2 (autophagy related 12 pseudogene 2)
- SATB2 (SATB homeobox 2)
- KCNE4 (potassium voltage-gated channel subfamily E regulatory subunit 4)
- OR52N2 (olfactory receptor family 52 subfamily N member 2)
- TENM3 (teneurin transmembrane protein 3)
- WDFY3 (WD repeat and FYVE domain containing 3)
- ADCY2 (adenylate cyclase 2)
- CSGALNACT1 (chondroitin sulfate N-acetylgalactosaminyltransferase 1)
- ADH1B (alcohol dehydrogenase 1B (class I), beta polypeptide)
- BAK1P2 (BCL2 antagonist/killer 1 pseudogene 2)
- MIR8052 (microRNA 8052)
- LINC01229 (long independently transcribed non-coding RNA 1229)
- KCNC4 (potassium voltage-gated channel subfamily C member 4)
- CAPN13 (calpain 13)
